# CUAUUUC

Organism: Rattus norvegicus
Source: miEAA, miRBase Seed family mature

microRNAs (1):
- rno-miR-138-2-3p
